Regulator: BRD8 (bromodomain containing 8)
Species: Homo sapiens
Database: RegNetwork

Targets (6):
- PPARG (peroxisome proliferator activated receptor gamma)
- THRB (thyroid hormone receptor beta)
- TRRAP (transformation/transcription domain associated protein)
- WEE1 (WEE1 G2 checkpoint kinase)
- MRGBP (MRG domain binding protein)
- RXRA (retinoid X receptor alpha)
